# PMC7885873 F1

Organism: Homo sapiens
Source: Enrichr library PFOCR Pathways 2023
Set type: genes read from a pathway figure of a published paper
Resource: https://pfocr.wikipathways.org/

Genes (21):
CCL19 CCL19-PS1 CCL21 CCL21A CCL21B CCL21D CCR7 CXCL12 CXCL13 GM10591 GM12407 GM13304 GM21104 GM2564 IL27 LAG3 MMP9 NTRK2 PRDM1 TNF TRA

Study: PMC7885873
